Gene set: usp48
Organism: Homo sapiens
Source: Harmonizome dataset GeneRIF Biological Term Annotations
Set type: biological term
Association: gene-biological term associations from literature-supported statements describing functions of genes
Measurement: association by literature curation
ubiquitin specific peptidase 48. This gene encodes a protein containing domains that associate it with the peptidase family C19, also known as family 2 of ubiquitin carboxyl-terminal hydrolases. Family members function as deubiquitinating enzymes, recognizing and hydrolyzing the peptide bond at the C-terminal glycine of ubiquitin. Enzymes in peptidase family C19 are involved in the processing of poly-ubiquitin precursors as well as that of ubiquitinated proteins. Alternate transcriptional splice variants, encoding different isoforms, have been characterized. [provided by RefSeq, Jul 2008] (NCBI Entrez Gene Database, 84196)

Genes (2):
- USP48 (ubiquitin specific peptidase 48)
- DRD3 (dopamine receptor D3)
